D-tyrosyl-tRNA(Tyr) deacylase activity
Candida albicans SC5314, Gene Ontology annotations

Catalysis of the reaction: D-tyrosyl-tRNATyr + H2O = D-tyrosine + tRNATyr. Removal of a D-tyrosine from a charged tRNA(Tyr).

Identifier: GO:0051500
Parent terms: is a D-aminoacyl-tRNA deacylase activity
Aspect: molecular function
Evidence codes: IBA biological aspect of ancestor

Genes annotated directly (2):
- CAALFM_C302880WA (uncharacterized protein): enables, IBA
- DTD2 (D-tyrosyl-tRNA(Tyr) deacylase): enables, IBA
